NADP+ metabolic process
Aspergillus nidulans FGSC A4, Gene Ontology annotations

The chemical reactions and pathways involving nicotinamide adenine dinucleotide phosphate (NADP+), a coenzyme that interconverts with its reduced form, NADPH, in many redox and biosynthetic reactions.

Identifier: GO:0006739
Synonyms: NADP (oxidized) metabolic process; NADP (oxidized) metabolism; NADP (reduced) metabolic process; NADP (reduced) metabolism; NADP metabolic process; NADP metabolism
Parent terms: is a purine nucleotide metabolic process; is a nicotinamide nucleotide metabolic process
Child terms with annotated genes: NADPH regeneration (21); NADP+ biosynthetic process (3); NADP+ catabolic process (2)
Aspect: biological process
Evidence codes: IBA biological aspect of ancestor

Genes annotated directly (1):
- ANIA_02999 (isocitrate dehydrogenase (NADP(+)) idpA): involved in, IBA

Further genes annotated to more specific terms (26):
- ANIA_08204 (NAD(+) diphosphatase)
- ANIA_00285 (6-phosphogluconolactonase)
- creA (transcription factor creA)
- AN10233
- ANIA_08551 (transketolase family protein)
- ANIA_02013 (uncharacterized protein)
- ANIA_07588 (ribulose-phosphate 3-epimerase RPE1)
- ANIA_05425 (Gfo/Idh/MocA family protein)
- ANIA_08837 (NADH kinase POS5)
- ANIA_07666 (putative NAD+ kinase Utr1)
- ANIA_02378 (putative NAD binding Rossmann fold oxidoreductase)
- ANIA_05984 (putative NAD binding Rossmann fold oxidoreductase)
- ANIA_08935 (transketolase family protein)
- gsdA
- ANIA_03641 (gluconokinase gukA)
- ANIA_08792 (uncharacterized protein)
- ANIA_03954 (NADP(+)-dependent, decarboxylating phosphogluconate dehydrogenase)
- ANIA_09443 (uncharacterized protein)
- tktA (transketolase TKL1)
- ANIA_02858 (Gfo/Idh/MocA family protein)
- ANIA_02440 (ribose-5-phosphate isomerase RKI1)
- ANIA_10096 (NUDIX hydrolase)
- ANIA_00240 (sedoheptulose-7-phosphate:D-glyceraldehyde-3-phosphate transaldolase TAL1)
- ANIA_06113 (uncharacterized protein)
- ANIA_06824 (putative NAD+ kinase)
- ANIA_07353 (Gfo/Idh/MocA family protein)
